microRNA set: GO0021953 central nervous system neuron differentiation
Species: Homo sapiens
Database: miEAA, miRWalk GO mature

microRNAs (30):
hsa-miR-449a, hsa-miR-194-5p, hsa-miR-199a-3p, hsa-miR-338-3p, hsa-miR-340-5p, hsa-miR-324-5p, hsa-miR-30a-5p, hsa-miR-26b-5p, hsa-miR-34c-5p, hsa-miR-34b-5p, hsa-miR-326, hsa-miR-331-3p, hsa-miR-1303, hsa-miR-34a-5p, hsa-miR-210-3p, hsa-miR-125b-5p, hsa-miR-31-5p, hsa-miR-130a-3p, hsa-miR-1-3p, hsa-miR-562, hsa-miR-320a-3p, hsa-miR-133b, hsa-miR-449b-5p, hsa-miR-30b-5p, hsa-miR-335-5p,
hsa-miR-21-5p, hsa-miR-34b-3p, hsa-miR-206, hsa-miR-10a-5p, hsa-miR-23b-3p
